lindane
Homo sapiens, DSigDB

Evidence: text mining of abstracts

Genes named with it (17):
- ACHE (acetylcholinesterase (Yt blood group)): PMID 22653306, 19449386, 21793310, 20445868, 22429458, 20663516
- APOBEC3G (apolipoprotein B mRNA editing enzyme catalytic subunit 3G): PMID 21763503, 22369580, 24352440, 20219919, 24735396, 24422669
- ATP1B1 (ATPase Na+/K+ transporting subunit beta 1): PMID 20490610, 20490610, 23458197, 23458197, 20663516
- BBS9 (Bardet-Biedl syndrome 9): PMID 21235274, 23315403, 24361859, 23125320, 24037653
- CBLL2 (Cbl proto-oncogene like 2): PMID 21957297, 20450485, 24586532, 24735396, 24422669
- CUL5 (cullin 5): PMID 21957297, 24352440, 20450485, 24735396, 24422669, 24422669
- CYP2C8 (cytochrome P450 family 2 subfamily C member 8): PMID 21458603, 21699185, 24349563, 22531938, 22531938
- DDT (D-dopachrome tautomerase): PMID 24420623, 22165234, 23810211, 20044748, 24177859, 20697628
- GPX1 (glutathione peroxidase 1): PMID 20490610, 24257078, 23458197, 24430296, 21452598, 21976817
- HOXD13 (homeobox D13): PMID 20471146, 20199797, 21594673, 24001686, 21919451, 20704229
- KRT5 (keratin 5): PMID 22126061, 22432259, 24158319, 19350300, 21559918, 23245873
- KRT6B (keratin 6B): PMID 21516453, 22540643, 20146445, 19350300, 23596706, 20397403
- LDHA (lactate dehydrogenase A): PMID 23132770, 21793310, 22677539, 19818741, 22302394
- PAH (phenylalanine hydroxylase): PMID 23058310, 22824077, 24154853, 23499535, 21112607, 23972908
- PALLD (palladin, cytoskeletal associated protein): PMID 23376178, 20075186, 22051621, 21962663, 22429458, 24779572
- PMP2 (peripheral myelin protein 2): PMID 21861567, 21766123, 24296646, 21597626, 21698334, 21261349
- SLC7A1 (solute carrier family 7 member 1): PMID 23349669, 20182699, 24257078, 20455324, 22677539, 23458197
